abnormal sleep pattern
Mus musculus, Mouse Genome Informatics, Mammalian Phenotype annotations of single-gene genotypes

deviation from the normal wake/sleep cycle

Identifier: MP:0001501
Parent terms: is a abnormal sleep behavior
Child terms with annotated genes: narcolepsy (3); fragmentation of sleep/wake states (11); abnormal paradoxical sleep pattern (23); abnormal non-rapid eye movement sleep pattern (15); abnormal circadian sleep/wake cycle (12)

Genes whose perturbation gives this phenotype (47):
- Hprt1 (hypoxanthine phosphoribosyltransferase 1): Hprt1<b-m3>/Y PMID:1528024
- Ptchd1 (patched domain containing 1): Ptchd1<tm2.2Gfng>/Y PMID:27007844
- Cacna1b (calcium channel, voltage-dependent, N type, alpha 1B subunit): Cacna1b<tm1Ksw>/Cacna1b<tm1Ksw> PMID:12890773
- Kcnc2 (potassium voltage gated channel, Shaw-related subfamily, member 2): Kcnc2<tm1Rudy>/Kcnc2<tm1Rudy> PMID:12176162
- Kcnb2 (potassium voltage gated channel, Shab-related subfamily, member 2): Kcnb2<tm1Lex>/Kcnb2<tm1Lex>
- Clock (clock circadian regulator): Clock<m1Jt>/Clock<+> PMID:11050136; Clock<m1Jt>/Clock<m1Jt> PMID:11050136; Clock<m1Jt>/Clock<m1Jt> PMID:11388430
- Btbd9 (BTB domain containing 9): Btbd9<Gt(RRE078)Byg>/Btbd9<Gt(RRE078)Byg> PMID:22678064
- Hoxb8 (homeobox B8): Hoxb8<tm1.1Mrc>/Hoxb8<tm1.1Mrc> PMID:11779477
- Maoa (monoamine oxidase A): Maoa<Tg(H2-K1-Ifnb1)8Seif>/Y PMID:7792602; Maoa<Tg(H2-K1-Ifnb1)8Seif>/? PMID:7792602
- Per2 (period circadian clock 2): Per2<tm1Drw>/Per2<tm1Drw> PMID:15031135
- Hcrtr2 (hypocretin (orexin) receptor 2): Hcrtr2<tm1Ywa>/Hcrtr2<tm1Ywa> PMID:12797957
- Kcna2 (potassium voltage-gated channel, shaker-related subfamily, member 2): Kcna2<tm1Tem>/Kcna2<tm1Tem> PMID:17925011
- Tph2 (tryptophan hydroxylase 2): Tph2<tm1Bdr>/Tph2<tm1Bdr> PMID:19520831
- Tnf (tumor necrosis factor): Lta/Tnf<tm1Eug>/Lta/Tnf<tm1Eug> PMID:12163535
- Lep (leptin): Lep<ob>/Lep<ob> PMID:16293682
- Gria3 (glutamate receptor, ionotropic, AMPA3 (alpha 3)): Gria3<em1Wthg>/Y PMID:29016847
- Il10 (interleukin 10): Il10<tm1Cgn>/Il10<tm1Cgn> PMID:11353686
- Bmal1 (basic helix-loop-helix ARNT like 1): Bmal1<tm1Bra>/Bmal1<tm1Bra> PMID:16944268
- Tmub1 (transmembrane and ubiquitin-like domain containing 1): Tmub1<tm1Lex>/Tmub1<tm1Lex> PMID:20582322
- Slc18a2 (solute carrier family 18 (vesicular monoamine), member 2): Slc18a2<tm2Kmo>/Slc18a2<tm2Kmo> PMID:19553450
- Tnfrsf1a (tumor necrosis factor receptor superfamily, member 1a): Tnfrsf1a<tm1Blt>/Tnfrsf1a<tm1Blt> PMID:12163535
- Lta (lymphotoxin A): Lta/Tnf<tm1Eug>/Lta/Tnf<tm1Eug> PMID:12163535
- Ube3a (ubiquitin protein ligase E3A): Ube3a<tm1Jwf>/Ube3a<+> PMID:15921919
- Ghrhr (growth hormone releasing hormone receptor): Ghrhr<lit>/Ghrhr<lit> PMID:12388430
- Per3 (period circadian clock 3): Per3<tm1Drw>/Per3<tm1Drw> PMID:15031135
- Nos2 (nitric oxide synthase 2, inducible): Nos2<tm1Lau>/Nos2<tm1Lau> PMID:12738065
- Hcrt (hypocretin): Hcrt<tm1Ywa>/Hcrt<tm1Ywa> PMID:16556901; Hcrt<tm1Ywa>/Hcrt<tm1Ywa> PMID:12797957
- Fah (fumarylacetoacetate hydrolase): Fah<swst>/Fah<swst>
- Map6 (microtubule-associated protein 6): Map6<tm1Job>/Map6<tm1Job> PMID:12231625
- Dlgap3 (DLG associated protein 3): Dlgap3<tm1Gfng>/Dlgap3<tm1Gfng> PMID:17713528
- Hnmt (histamine N-methyltransferase): Hnmt<tm1a(KOMP)Wtsi>/Hnmt<tm1a(KOMP)Wtsi> PMID:29162912
- St3gal4 (ST3 beta-galactoside alpha-2,3-sialyltransferase 4): St3gal4<tm1.1Bsi>/St3gal4<tm1.1Bsi> PMID:25066807
- Cacna1g (calcium channel, voltage-dependent, T type, alpha 1G subunit): Cacna1g<tm1.1Stl>/Cacna1g<tm1.1Stl> PMID:15677322
- Cadps2 (Ca2+-dependent activator protein for secretion 2): Cadps2<tm1Tfr>/Cadps2<tm1Tfr> PMID:17380209
- Slc6a4 (solute carrier family 6 (neurotransmitter transporter, serotonin), member 4): Slc6a4<tm1Kpl>/Slc6a4<tm1Kpl> PMID:12598736
- Mchr1 (melanin-concentrating hormone receptor 1): Mchr1<tm1.1Blak>/Mchr1<tm1.1Blak> PMID:18380672
- dntm: dntm/dntm
- Hsd17b2 (hydroxysteroid (17-beta) dehydrogenase 2): Hsd17b2<tm1Mpo>/Hsd17b2<tm1Mpo> PMID:18048640
- Upf3b (UPF3 regulator of nonsense transcripts homolog B (yeast)): Upf3b<Gt(IST14619B5)Tigm>/Y PMID:28948974; Upf3b<Gt(IST14619B5)Tigm>/Upf3b<Gt(IST14619B5)Tigm> PMID:28948974
- Nos1 (nitric oxide synthase 1, neuronal): Nos1<tm1Plh>/Nos1<tm1Plh> PMID:12738065
- Prnp (prion protein): Prnp<tm2Lnq>/Prnp<tm2Lnq> PMID:19709627
- Il6 (interleukin 6): Il6<tm1Kopf>/Il6<tm1Kopf> PMID:15581736
- Atp1a3 (ATPase, Na+/K+ transporting, alpha 3 polypeptide): Atp1a3<Myk>/Atp1a3<+> PMID:22025725
- Fos (Fos proto-oncogene, AP-1 transcription factor subunit): Fos<tm1Pa>/Fos<tm1Pa> PMID:11039731
- Per1 (period circadian clock 1): Per1<tm1Drw>/Per1<tm1Drw> PMID:15031135
- Tnfrsf1b (tumor necrosis factor receptor superfamily, member 1b): Tnfrsf1b<tm1Mwm>/Tnfrsf1b<tm1Mwm> PMID:12163535
- Npas2 (neuronal PAS domain protein 2): Npas2<tm1Slm>/Npas2<tm1Slm> PMID:16636276

Further genes annotated to more specific terms (21):
- P2rx7 (purinergic receptor P2X, ligand-gated ion channel, 7)
- Qrfp (pyroglutamylated RFamide peptide)
- Sik3 (SIK family kinase 3)
- Tfap2b (transcription factor AP-2 beta)
- Ccdc7a (coiled-coil domain containing 7A)
- Chrm3 (cholinergic receptor, muscarinic 3, cardiac)
- Npsr1 (neuropeptide S receptor 1)
- Adcy3 (adenylate cyclase 3)
- Ghrl (ghrelin)
- Hlb130
- Nalcn (sodium leak channel, non-selective)
- Tshr (thyroid stimulating hormone receptor)
- Meis1 (Meis homeobox 1)
- Gria2 (glutamate receptor, ionotropic, AMPA2 (alpha 2))
- Chrnb2 (cholinergic receptor nicotinic beta 2 subunit)
- Frrs1l (ferric-chelate reductase 1 like)
- If1 (NDV-induced circulating interferon)
- Fosb (Fos B proto-oncogene, AP-1 transcription factor subunit)
- Ebf2 (early B cell factor 2)
- Slc2a1 (solute carrier family 2 (facilitated glucose transporter), member 1)
- Mbnl2 (muscleblind like splicing factor 2)
